Organism: Mus musculus
Source: miEAA, GO Annotations indirect mature

microRNAs (79):
mmu-let-7b-5p, mmu-let-7d-5p, mmu-miR-10a-5p, mmu-miR-10b-5p, mmu-miR-1187, mmu-miR-1195, mmu-miR-1198-5p, mmu-miR-1199-5p, mmu-miR-124-3p, mmu-miR-127-3p, mmu-miR-129-1-3p, mmu-miR-129-2-3p, mmu-miR-134-5p, mmu-miR-143-3p, mmu-miR-145a-5p, mmu-miR-149-5p, mmu-miR-155-5p, mmu-miR-15a-5p, mmu-miR-188-5p, mmu-miR-1896, mmu-miR-1897-5p, mmu-miR-1904, mmu-miR-1933-3p, mmu-miR-19b-3p, mmu-miR-204-5p,
mmu-miR-24-3p, mmu-miR-26a-5p, mmu-miR-298-5p, mmu-miR-301b-3p, mmu-miR-3071-5p, mmu-miR-3074-2-3p, mmu-miR-3075-5p, mmu-miR-3079-5p, mmu-miR-3082-5p, mmu-miR-3089-5p, mmu-miR-3098-3p, mmu-miR-324-3p, mmu-miR-329-3p, mmu-miR-339-5p, mmu-miR-340-5p, mmu-miR-3473c, mmu-miR-34b-5p, mmu-miR-3572-3p, mmu-miR-362-3p, mmu-miR-370-3p, mmu-miR-384-3p, mmu-miR-431-5p, mmu-miR-466a-5p, mmu-miR-466d-5p, mmu-miR-466e-5p,
mmu-miR-466f-3p, mmu-miR-466h-3p, mmu-miR-466i-3p, mmu-miR-466i-5p, mmu-miR-466k, mmu-miR-466l-5p, mmu-miR-466m-3p, mmu-miR-466o-3p, mmu-miR-466p-5p, mmu-miR-467f, mmu-miR-511-3p, mmu-miR-5119, mmu-miR-5135, mmu-miR-544-3p, mmu-miR-582-3p, mmu-miR-665-3p, mmu-miR-666-3p, mmu-miR-669e-5p, mmu-miR-669f-3p, mmu-miR-677-5p, mmu-miR-706, mmu-miR-709, mmu-miR-712-5p, mmu-miR-717, mmu-miR-741-3p,
mmu-miR-7b-5p, mmu-miR-876-5p, mmu-miR-9-5p, mmu-miR-99b-5p

microRNA set: response to morphine (GO:0043278)
